Gene set: PIK3R4
Species: Homo sapiens
Database: Harmonizome dataset Pathway Commons Protein-Protein Interactions
Description: phosphoinositide-3-kinase, regulatory subunit 4.  (NCBI Entrez Gene Database, 30849)
Link: http://www.ncbi.nlm.nih.gov/gene/30849
Set type: interacting protein
Association: protein-protein associations from low-throughput or high-throughput protein-protein interaction data
Measurement: association by data aggregation

Genes (1166):
RPS11, PIK3R1, MORF4L2, SMARCE1, NOLC1, COPA, HOOK2, RPS6KA5, PPM1B, BABAM1, MAD2L1, MRPL44, EPB41L2, NKIRAS2, LIMS1, BZW2, SH2D3A, SEPTIN11, ANXA6, USP11, OSBPL8, NF1, INTS3, MED24, CDC16,
GRTP1, APBB1IP, RPS6, SF3B2, GOSR1, SLC7A6, PBRM1, ACTB, KNTC1, STAM, NCKAP1, PRKDC, ZFPL1, SNAPIN, MATR3, GOLIM4, CUL1, RPS24, PABPC3, EXOC1, ATP6V1E1, PIK3C3, RAB13, ACSL4, ERGIC1,
RPS26, KDM1A, RPL23A, RAB5A, PTPRA, MED16, NRIP1, PSMC1, CSNK2A2, ANLN, POLE, RPS14, CDC42, WDR62, BLM, CASK, AP3M1, PDPK1, ANAPC7, ATP6V1H, RPL36AL, LUC7L2, CLCN7, RANBP1, GOSR2,
ETV6, AFG3L2, SHROOM3, ESR1, AHNAK, GNL2, WIZ, COPG2, SLC30A9, SLC27A4, NUP37, PTP4A1, TMED1, PRKAR2A, CLASP2, PI4KA, SNX27, ZW10, NELFB, VPS18, PSMD13, RAD21, BTAF1, PREPL, ARHGEF1,
ROCK2, CALM1, PLK1, TBC1D1, PSAP, CTNNB1, EFTUD2, GTF3C1, MAGED2, IRF9, DNTTIP1, GYS1, ARL2, PAXIP1, MYO15B, HNRNPA0, SYK, BECN1, SRSF2, SIN3A, SEPTIN7, TRABD, CPSF3, GOLPH3, PTCD3,
NUP205, LDLRAP1, KLC1, LIMD1, HTT, SNX2, EPPK1, HNRNPA3, ACTR1A, RPL12, DYNLL1, CHEK1, HIRA, PELP1, KPNA2, TBL1XR1, CCT2, CTTN, SUGT1, RHOT2, MED23, MRE11, USP39, NBN, TAGLN2,
EIF2S2, INTS13, ARL6IP1, PICALM, SCAMP3, COPZ1, UCHL5, EIF4G2, PHGDH, RIN1, MAPK13, IST1, G3BP2, NEK9, EIF2S3, ATG5, ELMO3, SEC31A, HSP90B1, SNRPB2, PTBP1, WIPI1, PFKP, ATG2A, PLEKHF2,
ACTL6A, MAPK3, MAPKAPK2, TOX4, POLD1, SNF8, PCTP, VPS16, EEF1A2, PLEKHA1, RRAS2, SND1, ANXA9, RAB25, MYL12B, SF3B1, YIF1A, ARFGEF1, HSPA5, ARF6, LEMD3, STX18, EIF2S1, AP1B1, CSK,
RPS13, STX4, BRD8, DYNC1LI2, GOLGA7, MON2, PES1, SMCHD1, AP3D1, YY1, NUDC, STARD7, LRRC1, TRAP1, SHD, EXOSC6, CCT4, PPP2R2A, EIF3H, NCOR1, NUF2, EPB41L5, PPP1CA, ROCK1, PTK2B,
ABR, RPL29, RFC2, TP53BP2, COG3, RBBP7, WAPL, PRKAR1A, TSG101, XPO6, ADRM1, KRI1, RNF20, RPS16, OLA1, CDC5L, SNX15, TOGARAM1, CWC15, RBM17, COPS5, RPL8, SNAP23, CDC42SE2, HELLS,
HSPD1, SNX9, RBM10, NONO, NCOA3, DEPDC7, CPSF2, TIAL1, SPTLC1, VPS35, NSUN5, RPS6KB2, NAT10, SMC1A, THOC1, RUVBL1, SCAMP2, NOP56, SYMPK, CSTF3, FNBP1L, EIF3G, STK38, TAOK1, RPL7A,
GALC, ABCF3, MYO3B, SRP54, MAP2K3, CNOT1, RAP1GDS1, EIF3I, TAP2, PSMC4, HNRNPAB, ARHGAP8, RBM43, DIAPH3, GTF3C2, CCAR1, NRAS, TCOF1, VAMP3, TNFAIP8, SRSF11, HIP1, LAMP1, TELO2, EXOC2,
GNB3, MYO6, PRKAG1, HDAC1, PARVB, TOP2B, SNAP29, BUB3, NIPBL, NUP153, TUBB, RPS27L, CAB39, SH3BP1, UBA5, DDX21, CPSF6, MYBBP1A, PICK1, PMF1, BCAS2, TP63, MRPS15, GIGYF1, PHLDA3,
EPS8L2, PASK, GM2A, MVB12A, COPS6, RPL13AP3, INTS1, CSNK1D, CCT3, GBF1, VPS36, SEPTIN2, TBC1D17, HSPB1, HNRNPK, SPTBN1, AP1S1, RABL2A, SNX3, RBM47, SPTAN1, FMR1, LAMP2, SMARCB1, SQSTM1,
SRSF6, RAB35, ARL5A, CNN1, CDC27, HOOK1, HEATR4, RAB1B, TRAPPC3, SERBP1, ANXA7, SEC31B, ZNF638, MIDEAS, RRBP1, UPF2, AQR, PABPC5, RNF2, CIB1, DCTN1, IQGAP2, VAPA, GSPT1, CPNE3,
GNAQ, RAB6A, RAB9A, SRSF3, RALA, VPS29, FLG, EIF4A1, FUBP1, HNRNPH1, NAPG, MRPS31, VPS11, PURA, DNAJC13, SIGMAR1, LAS1L, LANCL1, SRSF1, RAB8A, PKN2, POGZ, IRS4, PCF11, IPO5,
BNIP1, CPSF4, RPL18A, CCT7, RAE1, EEF1A1, PGAM5, WDR33, TUBB3, MTA2, CAPZA1, GSN, PPP2R2D, MRPS27, RBMXL2, ATG12, TECPR1, GCN1, CPNE7, MSH2, RUVBL2, SPC25, RSU1, OXSR1, YKT6,
ZWINT, FUS, TRAPPC4, VPS26A, ASB2, ARAF, DYNC1LI1, PITPNM1, SEC23B, SELENBP1, NCBP1, CAPG, STX5, PPP1R12A, DDX39B, UBE2N, ORC2, COPB1, ARAP3, EXOC6, RFC4, PURB, CPLX1, FHOD1, CGN,
SETX, METTL13, DNM1L, NSF, SMC3, IQGAP1, WLS, TUBB1, ARPC2, DDX42, EXPH5, PSMD11, TWF1, CHP1, MOB1B, UBE2M, ARID1A, CDK5, SMAD4, CHERP, ORC3, SRRM2, SCN1A, DOCK1, PABPN1,
SMARCA2, VPS33B, CTSA, NAGLU, MCM2, PTPN1, ENAH, COG4, STAG1, DDX50, DFFA, ARHGAP17, TAF12, SMAD2, EDARADD, ARF4, CHD7, TTI1, DRG1, TUFM, NDC80, NRBF2, RALY, HNRNPU, REPS1,
MYH10, HCFC2, NUCLEOLIN, SYNCRIP, EHD4, AURKA, PLRG1, SF3B4, BCL7C, CCNT1, VAC14, TNK1, DYNLRB1, OCRL, STAT3, DDX19B, CHD1L, WASHC5, RAP2B, AP2A2, EPHB2, MYL6, MDN1, SEC61A1, EXOC4,
ARHGEF26, RIC8A, DCTN2, EEFSEC, UBC, ATG16L1, RPL17, COG5, PRPF19, MAP2K7, SEC61G, MED13, PSMC3, VASP, EGFR, RAB1A, ZNF326, DYNC1H1, AP2B1, URGCP, PSMC6, EHD1, STOML2, MRPS22, ARFGEF2,
MAP2K2, DOCK5, ACSF2, SUPV3L1, DYNC1I2, DLGAP4, CPSF7, SMARCA5, PTK2, SFPQ, RBM25, AFG2B, NF2, U2AF1, STAT1, HDAC2, KIF27, TUBA3E, CCNB1, AP3S1, LIN7C, MAPK14, TSC1, TRIM24, MLH1,
PTOV1, KIF5B, UNC45A, TBC1D4, OSBPL3, ARL8B, HNRNPF, PSEN1, RBM15, KMT2D, TARDBP, CISD2, RPS6KA3, VPS51, DHX15, SNX1, GEMIN4, LRRC47, PRDX3, RFC5, SEPTIN8, THRAP3, LARP1, RAB18, MED4,
STAT5A, MAPRE1, RAD50, STX3, CHD8, RAB3GAP2, UVRAG, GNA11, CSNK1E, AP2A1, PLIN3, BLOC1S2, FLNC, PUM2, SNX7, STX7, SNX12, RUBCNL, CLP1, THOC2, ARAP1, XRN2, RIF1, RCOR1, ACIN1,
XPOT, SEC61B, CDC42BPB, CDKN2AIP, DOP1B, PTPN9, GULP1, TUBA4A, PAK1, ACTN1, RB1, COPG1, SNTB2, MBD3, GTF2I, MRPS2, RBM39, CHD3, MLKL, SNX13, STX12, SF3B3, VIM, CDK9, DDX23,
THOC6, CDC42EP1, PDS5B, SKP1, HLA-B, NEU1, TJP2, SMTN, RAB21, SNRNP70, DDX39A, AMBRA1, AP2M1, FLII, SMARCC1, LRRC59, POLR1C, KHDRBS1, DGKQ, TRIP12, DIAPH1, BLOC1S4, PROSER2, FIG4, PDS5A,
ILF2, MED1, CLN5, PPP2R1A, IRAK1, NCAPH, GNL3, GNA14, MVP, FGD4, RMND1, HAUS1, SRSF7, AURKB, NR2F2, LMNA, SMN2, GOLGA4, PRKCD, UPF1, MAD1L1, ARL15, RPL32, MED17, PRKAB1,
MED14, ATR, CLTA, RAP1A, NCSTN, EXOC7, SMARCC2, PDZD8, RPL4, CDK3, SH3GL2, KLC4, SRP19, RPLP0, ATP6V0C, RBM14, EBNA1BP2, WDR82, PLEC, HR, BICD1, PRKRA, PLA2G4A, RALB, SYNGAP1,
SNW1, STXBP2, JAK1, RPS6KA1, LYAR, PUF60, MRPS9, SCARB2, HSPA8, PSMD2, SMARCD1, TUBG1, SGK3, LAD1, SMC2, PITPNA, HSP90AB1, KATNAL2, WASHC4, CDIPT, TBC1D7, PLEK2, TRIP13, VPS52, RPL36,
AGL, RMDN3, VPS37B, RPS18, HLTF, TM9SF1, NR2C2, HECTD1, STEAP3, CCT6A, STX17, AKAP9, SNRPD3, STK39, NCAPG, RBSN, HP1BP3, EXOC8, LRBA, RAB43, YWHAB, AGK, ATRX, NUP155, RANGAP1,
BUB1B, SRP68, GYG1, ARHGAP21, CCT5, PCYOX1, MYO1C, HNRNPA2B1, RHOG, GDI2, GTPBP4, TTK, HSP90AA1, SF3A3, BCAP31, AFG2A, LONP1, RHOT1, BAIAP2, GTPBP1, BZW1, TUBGCP2, KLC2, CAND1, EIF4A3,
RAB2A, LAMTOR3, RPS25, TEX10, PRPH, NFIC, PABPC1, PARP4, RIOK1, KTI12, PDLIM7, ECSIT, PAK4, TRUB1, TUBAL3, CALR, SNRNP200, YTHDC2, DSP, EIF3L, COPS3, GOLT1B, ACAD11, NBPF8, INTS12,
SNX4, SRP72, PDCD6IP, PSMD12, HNRNPD, MAP2K4, RPL3L, TCP1, FERMT1, ELAVL1, TRIM28, XPO7, RAB20, SYNJ2BP, GADD45GIP1, PACSIN2, RING1, ATG3, KRIT1, VPS25, PRRC2C, PNN, ATM, PRDX4, SEH1L,
RHOF, SCFD2, COPB2, VPS45, U2SURP, DNAJA1, HNRNPR, GTF3C4, RHEB, PRPF8, TMPO, PFKM, FYTTD1, ERLIN2, RPS4Y1, SF3A1, BRIX1, CSE1L, EXOC3, RUBCN, DTNBP1, SIPA1L2, DHX9, SFT2D2, KIF21A,
WDR5, HSPA12A, CPSF1, RAB7A, MED12, PARVA, DIDO1, ZWILCH, TRAPPC5, MTOR, SH3GLB2, ARF5, TXLNA, MSH6, VAPB, MRPL45, ATP6V1D, SCAMP4, SNX5, LYN, RBBP5, EDC4, ACTR2, RACK1, SHOC2,
ATP6V1C2, COPE, TBC1D9B, SART1, GATAD2B, BRCC3, MORF4L1, MRPS21, DDX46, WDFY3, NEDD1, TUBGCP3, NUP160, ADNP, ZNF768, MAP1S, TUBB4B, USE1, ETF1, RBM4, DDX1, XPO4, PRKCI, IMMT, RPF2,
GOPC, RPS6KA4, SNX6, PPM1A, SCYL1, ARHGAP1, DMAP1, SMC4, HNRNPA1, GTF3C5, CCT8, SRSF5, KPNB1, PRKAA1, DDX41, HNRNPC, EIF3B, MAP1LC3C, WDR18, ATG14, FEN1, ARHGEF2, MED27, IK, CDK1,
NR2F6, ERGIC2, ARHGEF10L, EIF5B, NEK6, PSMC2, NCOR2, RUFY1, DNM2, CLCF1, CDK12, RAD18, FANCI, TTC19, PPP2R1B, SCAMP1, ILF3, CLPB, TLN1, USO1, WDFY1, ABI1, KIF11, H1-2, SH3GLB1,
NELFCD, ACAP2, RHOA, HCFC1, RPL19, MRPS5, ANAPC1, TBC1D15, CHM, NCAPD2, USP10, RPL7, HIP1R, RPS3, RPS19, SRRM1, OSBPL11, RPL31, DDX5, PRPF40A, STXBP3, HAUS3, RBX1, MYH9, KIF2C,
TGFBRAP1, PSMC5, FASN, SPRR1B, RFC3, SEPTIN10, ARFRP1, SEL1L, SNUPN, ITPK1, OSBP, GOLGA3, EIF3E, CPT1A, SMARCAD1, DDX17, RBMX, PDCD4, EXOSC10, HTATSF1, BLOC1S1, VTA1, FLNB, NAPA, RAB5B,
DDX19A, GTF3C3, RPS7, UBE2Q1, DDX3X, PIK3CG, HSPA6, CWC27, ACTN3, DHX8, VRK1, NAAA, VPS39, PRPF6, RRP12, LRWD1, KIF4A, HDLBP, GFAP, RTCB, ILK, LRRC40, PHLDA2, USP9X, API5,
HAX1, SNX8, LSG1, SNX17, U2AF2, RPL3, BAZ1A, CDK11A, HSD17B12, ERBIN, ANAPC5, CHD4, CDC42BPG, RPL13, AKT2, SSR1, UNC93B1, GSDME, TAF9, RGPD4, ARHGAP18, GATAD2A, RNF40, F7, GSK3B,
AP3B1, SCYL2, CUX1, KPNA1, CDC73, USP48, SEC22B, ESR2, GAPVD1, XRCC6, ERBB3, WDR6, DZIP3, TAOK3, MYOF, UBL4A, YWHAG, SDF4, VPS33A, ATP6V1A, RPS4X, ATP6V1B2, RACGAP1, PKP3, GOLPH3L,
PRPF31, SNX14, DPF2, GBA1, CTNNA1, GPRC5A, RBM45, POLR2A, PWP1, NACC1, BCLAF1, STAT6, KIFBP, ABCF1, VPS28, DOCK2, HNRNPM, SACM1L, MOSPD2, RANBP2, HBS1L, YWHAE, BIN1, ACTR3, RRAS,
CKAP5, FAM120A, FGD3, WASH2P, MAPK1, ARCN1, FIP1L1, CCDC106, BUB1, STAT5B, TAF15, RINT1, RPL22, PPT1, RPS9, DUSP3, MAPK8, APPL2, YBX3, NIBAN2, RAC1, CDC23, IPO9, EXOC5, CHMP6,
PCBP2, ANKFY1, CLPTM1L, POLR2E, RPL23, FTSJ3, TAP1, TBC1D10B, SNRNP40, PABPC1L, PSMD1, PSMD3, MYLK2, SEPTIN9, HGS, PTPN6
